Organism: Homo sapiens
Source: KEA3, mentha library
Content: binding partners from mentha

Interacting proteins (5):
CDC42, RAC1, RHOQ, SFN, TBK1

Kinase: CDC42BPG (CDC42 binding protein kinase gamma)
